SPTBN5 (Homo sapiens): relations recorded in curated interaction databases

SPTBN5 interacts with BMI1 (IntAct) [PMID 34316702]; CANX (IntAct/BioGRID) [PMID 29568061]; CUL7 (BioGRID) [PMID 31343991]; FBF1 (IntAct/BioGRID) [PMID 26638075]; GAN (BioGRID) [PMID 26460568]; LMAN1 (BioGRID) [PMID 34079125]; MTDH (BioGRID) [PMID 22199357]; MYC (BioGRID) [PMID 35013218]; POLR1G (BioGRID) [PMID 34079125]; PRKN (BioGRID) [PMID 35509820]; RHOT2 (BioGRID) [PMID 32877691]; RYBP (IntAct) [PMID 34316702]; SBDS (IntAct/BioGRID) [PMID 30021884]; SPTAN1 (BioGRID) [PMID 26344197]; ZFP36L2 (BioGRID) [PMID 29449217].